Organism: Homo sapiens
Source: miEAA, NPInter mature

microRNAs (6):
- hsa-miR-296-3p
- hsa-miR-551a
- hsa-miR-551b-5p
- hsa-miR-412-3p
- hsa-miR-145-3p
- hsa-miR-5195-3p

microRNA set: ZFAND4
